triad
Homo sapiens, Harmonizome dataset GeneRIF Biological Term Annotations

Set type: biological term
Association: gene-biological term associations from literature-supported statements describing functions of genes
Measurement: association by literature curation

Genes (63):
- GDI2 (GDP dissociation inhibitor 2)
- FAS (Fas cell surface death receptor)
- LIPG (lipase G, endothelial type)
- MET (MET proto-oncogene, receptor tyrosine kinase)
- LIPC (lipase C, hepatic type)
- CYP21A2 (cytochrome P450 family 21 subfamily A member 2)
- ESD (esterase D)
- GZMM (granzyme M)
- SLC19A2 (solute carrier family 19 member 2)
- HINT3 (histidine triad nucleotide binding protein 3)
- LMO2 (LIM domain only 2)
- CDKN1B (cyclin dependent kinase inhibitor 1B)
- LPL (lipoprotein lipase)
- CDKN1A (cyclin dependent kinase inhibitor 1A)
- ASPG (asparaginase)
- SPINK5 (serine peptidase inhibitor Kazal type 5)
- RNF216 (ring finger protein 216)
- TNFRSF11A (TNF receptor superfamily member 11a)
- HINT1 (histidine triad nucleotide binding protein 1)
- DCPS (decapping enzyme, scavenger)
- KLK5 (kallikrein related peptidase 5)
- BIN1 (bridging integrator 1)
- MPST (mercaptopyruvate sulfurtransferase)
- CHRNA7 (cholinergic receptor nicotinic alpha 7 subunit)
- PGAM1 (phosphoglycerate mutase 1)
- TNFRSF11B (TNF receptor superfamily member 11b)
- SDHB (succinate dehydrogenase complex iron sulfur subunit B)
- PEX3 (peroxisomal biogenesis factor 3)
- NKX2-1 (NK2 homeobox 1)
- SDHC (succinate dehydrogenase complex subunit C)
- PLAAT1 (phospholipase A and acyltransferase 1)
- MPO (myeloperoxidase)
- ATG4B (autophagy related 4B cysteine peptidase)
- ACHE (acetylcholinesterase (Yt blood group))
- FGFR2 (fibroblast growth factor receptor 2)
- NOD2 (nucleotide binding oligomerization domain containing 2)
- FHIT (fragile histidine triad diadenosine triphosphatase)
- PRKG1 (protein kinase cGMP-dependent 1)
- FASN (fatty acid synthase)
- KIT (KIT proto-oncogene, receptor tyrosine kinase)
- MGLL (monoglyceride lipase)
- MTM1 (myotubularin 1)
- TET1 (tet methylcytosine dioxygenase 1)
- POU5F1 (POU class 5 homeobox 1)
- ERG (ETS transcription factor ERG)
- SOX2 (SRY-box transcription factor 2)
- CLU (clusterin)
- NANOG (Nanog homeobox)
- BAAT (bile acid-CoA:amino acid N-acyltransferase)
- DTNBP1 (dystrobrevin binding protein 1)
- TNFSF11 (TNF superfamily member 11)
- MAT2B (methionine adenosyltransferase 2 non-catalytic beta subunit)
- MTRFR (mitochondrial translation release factor in rescue)
- FLI1 (Fli-1 proto-oncogene, ETS transcription factor)
- GATA3 (GATA binding protein 3)
- GLI3 (GLI family zinc finger 3)
- PEX19 (peroxisomal biogenesis factor 19)
- ALB (albumin)
- F2 (coagulation factor II, thrombin)
- AKR1B1 (aldo-keto reductase family 1 member B)
- SP1 (Sp1 transcription factor)
- HPX (hemopexin)
- FASLG (Fas ligand)
